Set: Peptic Ulcer
Species: Homo sapiens
Database: Harmonizome dataset HuGE Navigator Gene-Phenotype Associations
Description: An ulcer of the gastrointestinal tract. (Human Phenotype Ontology, HP_0004398)
Set type: phenotype
Association: gene-phenotype associations by automated GWAS curation
Measurement: genetic association by text-mining

Genes (49):
- ABCB1 (ATP binding cassette subfamily B member 1)
- ABCC2 (ATP binding cassette subfamily C member 2)
- ABCG2 (ATP binding cassette subfamily G member 2 (JR blood group))
- ACE (angiotensin I converting enzyme)
- AGT (angiotensinogen)
- AGTR1 (angiotensin II receptor type 1)
- ALDH2 (aldehyde dehydrogenase 2 family member)
- CCND1 (cyclin D1)
- CXCL8 (C-X-C motif chemokine ligand 8)
- CYBA (cytochrome b-245 alpha chain)
- CYP1A1 (cytochrome P450 family 1 subfamily A member 1)
- CYP1A2 (cytochrome P450 family 1 subfamily A member 2)
- CYP2C19 (cytochrome P450 family 2 subfamily C member 19)
- CYP2C9 (cytochrome P450 family 2 subfamily C member 9)
- CYP2E1 (cytochrome P450 family 2 subfamily E member 1)
- CYP3A4 (cytochrome P450 family 3 subfamily A member 4)
- FUT2 (fucosyltransferase 2 (H blood group))
- FUT3 (fucosyltransferase 3 (Lewis blood group))
- GSTM1 (glutathione S-transferase mu 1)
- GSTP1 (glutathione S-transferase pi 1)
- GSTT1 (glutathione S-transferase theta 1)
- HLA-DQB1 (major histocompatibility complex, class II, DQ beta 1)
- HLA-DRB1 (major histocompatibility complex, class II, DR beta 1)
- IL10 (interleukin 10)
- IL12B (interleukin 12B)
- IL13 (interleukin 13)
- IL1B (interleukin 1 beta)
- IL1RN (interleukin 1 receptor antagonist)
- IL2 (interleukin 2)
- IL4 (interleukin 4)
- IL6 (interleukin 6)
- ITGB3 (integrin subunit beta 3)
- KRAS (KRas proto-oncogene, GTPase)
- MIF (macrophage migration inhibitory factor)
- MPO (myeloperoxidase)
- NFE2L2 (NFE2 like bZIP transcription factor 2)
- PPARG (peroxisome proliferator activated receptor gamma)
- PTGS1 (prostaglandin-endoperoxide synthase 1)
- PTGS2 (prostaglandin-endoperoxide synthase 2)
- PTPN11 (protein tyrosine phosphatase non-receptor type 11)
- SLCO1B1 (solute carrier organic anion transporter family member 1B1)
- TGFB1 (transforming growth factor beta 1)
- TLR2 (toll like receptor 2)
- TNF (tumor necrosis factor)
- TNFRSF8 (TNF receptor superfamily member 8)
- TP53 (tumor protein p53)
- TRB (T cell receptor beta locus)
- UGT1A6 (UDP glucuronosyltransferase family 1 member A6)
- VEGFA (vascular endothelial growth factor A)
